ZNF410
Homo sapiens, Harmonizome dataset Pathway Commons Protein-Protein Interactions

zinc finger protein 410.  (NCBI Entrez Gene Database, 57862)

Link: http://www.ncbi.nlm.nih.gov/gene/57862
Set type: interacting protein
Association: protein-protein associations from low-throughput or high-throughput protein-protein interaction data
Measurement: association by data aggregation

Genes (10):
APP, BLZF1, E2F1, HNF4A, MAX, MYC, MYZAP, SUMO1, TAF1, UBC
